Transcription factor: ZNF562 (zinc finger protein 562)
Species: Homo sapiens
Database: ChEA3 tissue library, lymphatic
Content: genes co-expressed with the factor in samples of this tissue

Co-expressed genes (300):
RP11-386I23.1, PSMD10P1, PTH2R, OR52U1P, ZNF681, RP11-182I10.1, TMEM105, SRSF12, NUCLEOLINP1, CLDN20, HYKK, MGAT4EP, UBE3D, RP11-428G5.7, MTND4P23, CEP192, CH17-60O17.11, IGHVII-44-2D, SNRPGP4, FAM221B, LHX4, NONOP2, RP11-30L15.4, HMGN1P36, ZNF445,
SLC14A2, RP11-792A8.3, AP1S3, RBMY2FP, PABPC1P1, RP11-829H16.5, ZG16, RBBP8P1, CCDC62, TPM4P1, TUBB4BP2, EIF2S2P5, FARP2, AL596220.1, RP1-223H12.5, AL132640.1, AL590762.11, ADCY2, RP11-46H11.2, AC010522.1, HNRNPA3P15, CTB-20D2.1, KRT8P34, KDM7A, BNIP3P27,
MEGF11, ARFGEF2, RP11-478C6.4, RP11-712B9.6, RPS20P15, RP11-383F6.1, ZNF284, RP5-1000K24.2, TRAJ30, RPS3P2, UPF3AP3, AC011742.3, RPL23AP35, AL645728.1, MAGEA10, AANAT, ATP5MGL, AC107081.1, KLF3P1, CYP2B7P, RP11-212D19.5, RP11-491H9.4, EBAG9P1, PPM1D, PRMT8,
RP1-37M3.8, RP11-545M17.2, RP13-130D24.1, FOXI3, RP11-417N10.5, AC074141.3, AC073657.1, NDUFA8P1, RP3-453I5.2, RP5-1049G16.4, RP11-383J24.2, RP11-322D14.1, ENPP7P8, AP000662.9, SDHDP2, IGKV1D-16, AL353662.1, COX7CP1, RP11-883G10.1, AC016894.1, RPS17P5, RPL26P35, RP11-573M3.3, HMGB1P14, TRAJ4,
SLC60A1, LTV1P1, AKR1B15, RP11-668G10.2, PIWIL2, FTLP10, CTD-3116E22.6, RP4-673D20.5, KCTD18, TRAJ17, RPS15AP10, RP11-142L1.3, RP11-807E13.2, RP11-109M19.4, PXT1, OFCC1, RP11-253I19.4, TBX4, ZIK1P1, PNLIPP1, MAPK6P3, RP5-1073F15.1, CHRM5, CYCSP32, SLC18A1,
RPL7AP10, MTNR1B, OR8S1, AC062016.2, MYL12BP2, RP4-631H13.6, AC006195.2, RP11-378G13.2, GDPD4, AKR1D1, ZNF519P4, ASB14, RP11-544M22.3, AP001258.5, SMTNL1, NPAP1, VRTN, OR7A17, P2RX3, IFNA5, MKI67P1, PLEKHD1, CTD-2623N2.3, MIPEPP1, CTB-10G5.1,
RP11-300D11.3, SUN3, RPL34P6, RP11-188C12.2, CLN8, RP1-27O5.3, RP11-483G21.3, CTD-2349B8.1, CTC-308K20.4, AC063976.7, AL355480.2, AKR1B10P2, UBE2CP2, RUBCN, RP11-77K12.7, AL356289.1, AGGF1P8, FAM197Y6, FAM9B, GJB2, GS1-124K5.10, GAPDHP62, RP11-597D13.7, TRAJ8, RP11-428L21.2,
RPS4XP14, RP11-588L15.1, POU5F1P6, STK31, FAM228A, ARHGAP19-SLIT1, HNRNPA1P3, RP11-114G11.3, RNF223, MAS1, PANO1, CLN6, HYAL4, RP11-406H23.5, CTBP2P4, CARINH, RP11-718B12.5, AC013267.1, RP11-1109M24.14, STX8P1, IZUMO2, RLIMP1, ART1, RP11-708L7.9, ECT2L,
OPRM1, CTHRC1P1, RP11-684B2.3, CNBD2, RP3-391O22.3, RP3-342P20.2, TMED11P, BBIP1, RP11-96O20.4, CYCSP55, RP11-368M16.3, RPL32P3, HOOK3, FAM181B, PRSS40A, ZNF543, RP11-201O14.2, TRAJ10, CTBP2P6, RP11-692M12.5, RPL7P41, SPATA1, TMPPE, RPL12P18, RP11-267N12.2,
MTND3P1, AMD1P4, CHST10, FOXL2NB, CDH10, AC079248.1, AMT, RP11-423E7.1, CEACAM22P, AF111168.1, CTA-276O3.4, EIF4A2P2, AP003068.18, RP11-266I3.1, NECAP1, RGS17P1, ANKRD45, CLIP1, RP11-167N24.3, USF3, ATP13A3, PSEN1, RP11-314N13.10, RP5-837O21.2, MTCO2P2,
IGKV3D-20, TDRD12, GLIS3, ZNF92, FAM193A, PNPLA5, ZNF416, AC092933.4, NDUFB8P2, IGFL2, CTC-512J12.7, NDUFB5P1, SETP6, TRIM71, RPL7L1P10, TRAJ3, FRMD7, PPP1R13B, FAM197Y2, MYLK3, AMBN, RP11-570L14.1, NUBP1, BCLAF1P2, MYL7,
UGT8, RHOT1, ZBTB21, ZCCHC7, PLSCR2, OR7E128P, TMEM210, CTD-2262B20.1, YWHAQP5, SMARCE1P1, TM4SF20, RP11-420K14.3, UTP25, GPR25, KIF6, MTCO3P21, AC007347.1, RP11-438J1.1, RPL21P123, PABPC1P3, RP11-401N16.2, CLEC9A, MTRNR2L7, SLC22A9, NSRP1P1
